Organism: Caenorhabditis elegans
Source: WormEnrichr library GO Biological Process 2018
Set type: genes annotated to a Gene Ontology biological process

Genes (96):
- pie-1 (Pharynx and intestine in excess protein 1)
- met-2 (Histone-lysine N-methyltransferase met-2)
- T26A8.4 (C3H1-type domain-containing protein)
- pros-1 (Homeobox protein prospero homolog 1)
- mys-4 (Histone acetyltransferase)
- mbd-2 (Methyl-CpG binding protein 2/3 C-terminal domain-containing protein)
- mab-3 (Protein male abnormal 3)
- daf-6 (SSD domain-containing protein)
- F10E7.11 (ELM2 domain-containing protein)
- tlf-1 (TATA box-binding protein-like 1)
- unc-37 (Transcription factor unc-37)
- pha-2 (Homeobox protein HEX homolog pha-2)
- daf-3 (Smad protein daf-3)
- nhr-69 (Nuclear hormone receptor family member nhr-69)
- wdr-23 (DDB1- and CUL4-associated factor 11 homolog)
- lin-53 (putative histone-binding protein lin-53)
- hbl-1 (C2H2-type domain-containing protein;Hunchback-like protein)
- zfh-2 (Zinc Finger and Homeobox;Zinc finger homeobox protein 4;Zinc finger protein)
- nfi-1 (Nuclear factor I family protein)
- ubc-9 (SUMO-conjugating enzyme UBC9)
- blmp-1 (B lymphocyte-induced maturation protein 1 homolog)
- ces-1 (C2H2-type domain-containing protein)
- atf-7 (Transcription factor atf-7)
- nars-1 (Asparagine--tRNA ligase, cytoplasmic)
- lin-40 (DIOX_N domain-containing protein;ELM2 domain-containing protein)
- unc-130 (Forkhead box protein unc-130)
- eif-2beta (Eukaryotic translation initiation factor 2 subunit 2)
- zfp-2 (Zinc finger protein zfp-2)
- lin-1 (ETS domain-containing protein)
- pop-1 (Protein pop-1)
- tra-1 (Sex-determining transformer protein 1)
- mef-2 (MEF2 transcription factor homolog)
- nhr-85 (Nuclear hormone receptor family member nhr-85)
- T07F8.4 (ELM2 domain-containing protein)
- ldb-1 (LIM domain-binding protein 1;LIM interaction domain-containing protein)
- hars-1 (Histidine--tRNA ligase)
- dro-1 (Protein Dr1)
- ceh-88 (Homeobox domain-containing protein)
- mrg-1 (Mortality factor related protein 1)
- zfp-3 (C3H1-type domain-containing protein)
- flh-2 (FLYWCH transcription factor 2)
- ceh-44 (Homeobox protein cut-like ceh-44)
- atf-2 (Transcription factor atf-2)
- nfx-1 (Transcriptional repressor NF-X1 homolog)
- dcp-66 (Transcription factor dcp-66)
- nsy-7 (Transcription factor nsy-7)
- clk-1 (NADPH-dependent 3-demethoxyubiquinone 3-hydroxylase, mitochondrial)
- pos-1 (RNA-binding protein pos-1)
- jmjd-2 (Lysine-specific demethylase 4)
- daf-16 (Forkhead box protein O)
- rars-1 (putative arginine--tRNA ligase, cytoplasmic)
- sex-1 (Steroid hormone receptor family member cnr14)
- lars-1 (Leucine--tRNA ligase)
- cyn-9 (Peptidyl-prolyl cis-trans isomerase 9)
- hcf-1 (Host cell factor homolog hcf-1)
- sel-7 (Putative transcription factor sel-7)
- hda-3 (Histone deacetylase)
- mab-5 (Homeobox protein mab-5)
- T22F3.12 (Peptidyl-prolyl cis-trans isomerase)
- cfi-1 (AT-rich interactive domain-containing protein cfi-1)
- mml-1 (BHLH domain-containing protein;Protein WBSCR14 homolog)
- daf-5 (Ski protein homolog)
- sor-3 (Sop-2-related protein 3)
- nfyc-1 (Nuclear transcription factor Y subunit nfyc-1)
- mafr-1 (Repressor of RNA polymerase III transcription MAF1)
- hda-2 (Putative histone deacetylase 2)
- smo-1 (Small ubiquitin-related modifier)
- uri-1 (Unconventional prefoldin RPB5 interactor)
- pag-3 (Zinc finger protein GFI1 homolog pag-3)
- ceh-16 (Homeobox protein engrailed-like ceh-16)
- lin-35 (Retinoblastoma-like protein homolog lin-35)
- jmjc-1 (Bifunctional lysine-specific demethylase and histidyl-hydroxylase NO66)
- flh-1 (FLYWCH transcription factor 1)
- let-418 (Protein let-418)
- hda-4 (Histone deacetylase 4)
- daf-8 (Smad protein daf-8)
- zag-1 (Zinc finger E-box-binding homeobox protein zag-1)
- met-1 (Histone-lysine N-methyltransferase)
- pro-2 (Nucleolar complex protein 2 homolog)
- hda-1 (Histone deacetylase 1)
- cyn-8 (Peptidyl-prolyl cis-trans isomerase 8)
- flh-3 (FLYWCH transcription factor 3)
- F57B9.3 (RNA helicase)
- Y56A3A.28 (C2H2-type domain-containing protein)
- ceh-39 (Homeobox protein ceh-39)
- mys-1 (Histone acetyltransferase Tip60 homolog)
- ceh-93 (Homeobox domain-containing protein)
- jun-1 (BZIP domain-containing protein;Transcription factor jun-1)
- lin-14 (Protein lin-14)
- unc-39 (Homeobox protein unc-39)
- prmt-5 (Protein arginine N-methyltransferase 5)
- mys-2 (Histone acetyltransferase)
- che-1 (C2H2-type domain-containing protein;Transcription factor che-1)
- unc-55 (Nuclear hormone receptor unc-55)
- fars-1 (phenylalanine--tRNA ligase)
- sin-3 (Paired amphipathic helix protein sin-3)

Gene set: negative regulation of transcription, DNA-templated (GO:0045892)
